Organism: Homo sapiens
Source: Rat Genome Database disease ontology annotations
Evidence codes: IEP expression pattern

Genes annotated directly (1):
- WNT7B (Wnt family member 7B): IEP PMID:8168088

Further genes annotated to more specific terms (1):
- PRLR (prolactin receptor)

Disease: breast fibroadenoma
A breast benign neoplasm comprised of fibrous and glandoular tissues located in breast.
Identifier: DOID:1618
Synonyms: cellular fibroadenoma; complex fibroadenoma of breast; fibroadenoma of breast; juvenile fibroadenoma; juvenile fibroadenoma of breast
Parent terms: is a breast benign neoplasm; is a Fibroadenoma
Child terms with annotated genes: Multiple Fibroadenomas of the Breast (1)
